Organism: Homo sapiens
Source: miEAA, GO Annotations indirect mature

microRNAs (201):
hsa-miR-125a-5p, hsa-miR-320a-3p, hsa-miR-7111-5p, hsa-miR-98-5p, hsa-miR-4723-5p, hsa-miR-3674, hsa-miR-134-5p, hsa-miR-99b-3p, hsa-miR-374a-5p, hsa-miR-4759, hsa-miR-324-3p, hsa-miR-3117-3p, hsa-miR-3156-5p, hsa-miR-142-3p, hsa-miR-4677-3p, hsa-miR-3667-3p, hsa-miR-3618, hsa-miR-6890-5p, hsa-miR-190a-3p, hsa-miR-301b-3p, hsa-miR-548e-5p, hsa-miR-6879-5p, hsa-miR-1207-5p, hsa-miR-1256, hsa-miR-8089,
hsa-miR-1243, hsa-miR-17-5p, hsa-miR-571, hsa-miR-4503, hsa-miR-99a-3p, hsa-miR-5680, hsa-miR-4632-5p, hsa-miR-3149, hsa-miR-3616-3p, hsa-miR-423-3p, hsa-miR-5572, hsa-miR-655-5p, hsa-miR-377-5p, hsa-miR-7843-5p, hsa-miR-4761-3p, hsa-miR-6780b-5p, hsa-miR-203a-3p, hsa-miR-101-3p, hsa-miR-1224-5p, hsa-miR-4770, hsa-miR-324-5p, hsa-miR-3935, hsa-miR-186-5p, hsa-miR-335-3p, hsa-let-7f-5p,
hsa-miR-6766-3p, hsa-miR-6794-5p, hsa-miR-508-3p, hsa-miR-6088, hsa-miR-130a-3p, hsa-miR-130b-3p, hsa-miR-4500, hsa-miR-4436b-3p, hsa-miR-6819-5p, hsa-miR-454-3p, hsa-miR-6737-5p, hsa-miR-1252-5p, hsa-miR-1271-5p, hsa-miR-1276, hsa-miR-4689, hsa-miR-4782-3p, hsa-miR-3908, hsa-miR-2278, hsa-miR-6792-5p, hsa-miR-2110, hsa-miR-3150b-3p, hsa-miR-4716-3p, hsa-miR-6855-5p, hsa-miR-3170, hsa-miR-6870-5p,
hsa-miR-451b, hsa-miR-1277-5p, hsa-miR-1298-3p, hsa-miR-4758-3p, hsa-miR-6743-5p, hsa-miR-6721-5p, hsa-miR-221-3p, hsa-miR-3666, hsa-miR-455-3p, hsa-miR-182-5p, hsa-miR-6839-5p, hsa-miR-5698, hsa-miR-5093, hsa-miR-7109-5p, hsa-miR-7845-5p, hsa-miR-6825-5p, hsa-miR-6875-5p, hsa-miR-3169, hsa-miR-5587-5p, hsa-miR-4458, hsa-miR-4468, hsa-miR-4325, hsa-miR-6770-3p, hsa-miR-3126-5p, hsa-miR-4763-3p,
hsa-miR-4283, hsa-miR-4495, hsa-miR-4679, hsa-miR-4696, hsa-miR-765, hsa-miR-637, hsa-miR-520c-3p, hsa-miR-6881-5p, hsa-miR-7112-5p, hsa-miR-5699-5p, hsa-miR-340-5p, hsa-miR-6798-5p, hsa-miR-181a-5p, hsa-miR-1260b, hsa-miR-6858-5p, hsa-miR-133a-3p, hsa-let-7a-5p, hsa-miR-7106-5p, hsa-miR-4784, hsa-miR-4725-3p, hsa-miR-16-5p, hsa-miR-3189-5p, hsa-miR-6831-5p, hsa-miR-211-3p, hsa-miR-3920,
hsa-miR-5011-5p, hsa-miR-8083, hsa-miR-4295, hsa-miR-3915, hsa-miR-378j, hsa-miR-4467, hsa-miR-34c-3p, hsa-miR-568, hsa-miR-133b, hsa-miR-4528, hsa-miR-99a-5p, hsa-miR-1915-3p, hsa-miR-760, hsa-miR-6734-3p, hsa-miR-6086, hsa-miR-296-3p, hsa-miR-4445-5p, hsa-miR-4667-5p, hsa-miR-125b-5p, hsa-miR-29a-5p, hsa-miR-6780a-3p, hsa-miR-301a-3p, hsa-miR-1-3p, hsa-miR-151a-3p, hsa-let-7d-5p,
hsa-miR-383-5p, hsa-miR-129-5p, hsa-miR-6809-5p, hsa-miR-21-5p, hsa-miR-4704-5p, hsa-miR-31-3p, hsa-miR-34a-5p, hsa-let-7b-5p, hsa-miR-3614-5p, hsa-miR-96-5p, hsa-miR-593-5p, hsa-miR-7155-5p, hsa-miR-4700-5p, hsa-miR-5004-3p, hsa-miR-649, hsa-miR-6812-5p, hsa-miR-329-5p, hsa-miR-6873-5p, hsa-miR-143-3p, hsa-miR-4671-3p, hsa-miR-6765-3p, hsa-miR-4271, hsa-miR-10a-5p, hsa-miR-6735-5p, hsa-miR-219a-5p,
hsa-miR-583, hsa-miR-4708-3p, hsa-miR-3684, hsa-let-7e-5p, hsa-miR-3675-5p, hsa-miR-202-3p, hsa-miR-4708-5p, hsa-miR-4473, hsa-miR-6868-3p, hsa-miR-193b-5p, hsa-miR-4653-3p, hsa-miR-218-5p, hsa-miR-615-3p, hsa-miR-2115-3p, hsa-miR-183-5p, hsa-miR-4494, hsa-miR-6764-5p, hsa-miR-744-5p, hsa-miR-651-3p, hsa-let-7g-5p, hsa-let-7i-5p, hsa-miR-452-3p, hsa-miR-4311, hsa-miR-3927-3p, hsa-let-7c-5p,
hsa-miR-3686

microRNA set: regulation of miRNA-mediated gene silencing (GO:0060964)
